NONHSAG029874
Homo sapiens, miEAA, NPInter precursor

microRNAs (2):
- hsa-mir-181c
- hsa-mir-181d
